Organism: Homo sapiens
Source: ChEA3, GTEx co-expression library
Content: the 300 genes whose expression follows the factor's most closely across GTEx samples

Co-expressed genes (300):
HNRNPA3, HNRNPD, PRP4K, HNRNPH1, SRSF2, ZFC3H1, CPSF6, SRSF1, PRRC2C, FUBP1, MED23, KHDC4, BCLAF1, PTBP1, RBM25, ANKHD1, PNN, DHX15, DDX39B, TIAL1, RBM39, DIDO1, ILF3, OGT, SRSF11,
SFPQ, SF3B1, WDR11, NUP205, SPICE1, ZNF655, NKTR, TARDBP, PINK1, METTL3, CDK13, NONO, PAN3, SEC24C, CCNT2, WDR33, FNBP4, BAZ2A, PPP4R3A, CREBZF, ZNF12, ZNF841, SREK1, HMGN1, LSM8,
ZC3H11A, SETD5, NFATC2IP, ADAT2, SINHCAF, CCAR1, GTF3C2, NUP160, AKTIP, HNRNPA1, ZNF525, METTL17, CDK12, SNRNP200, ALG13, ACIN1, MOCS2, CENPC, UHRF2, TMEM161B, ZNF700, HNRNPM, NGRN, TTC1, TUSC2,
PRPF40A, ACYP2, CLK2, SNHG1, YTHDC2, CTDSPL2, U2SURP, ATAD2B, PAXBP1, TCERG1, RBMX, ARGLU1, BRWD3, HNRNPL, MDM4, SMARCAD1, RAD18, ISCA1, SMC5, ZNF600, RBM26, ZBED5, ZRANB2, UBA6, ATF6B,
STOML1, MYSM1, PHIP, ZMYM6, HAUS5, BTAF1, CD99L2, AP3S2, HDAC1, STUB1, UROS, CNOT9, U2AF2, UBE2M, IKBKB, ARID1A, UNK, LIG1, OFD1, ZCCHC8, GDE1, RBM5, ZNF736, PRPF39, PRPF38B,
SRSF6, SRSF5, ETFRF1, ZNF853, CCDC92, RPL7A, FAM111A, ANKRD49, LOH12CR2, PCGF3, FIS1, ATP6V1E1, E2F5, TASOR, SELENOW, PKN2, CTNND1, OSBPL1A, COPS9, ADNP, NIPBL, IQCB1, ZNF292, TTC17, WSB2,
ATPAF1, WDR27, ITPK1, SNAPC5, SRRM1, SF3B3, SRSF7, SNRNP25, VTI1B, CCNL2, NDUFB8, ERI3, FBXL17, MON1A, ZBTB47, PNISR, ERCC5, ZSCAN16-AS1, PFDN1, MARCHF2, NUDT3, SON, NFAT5, RACK1, AQR,
SRRM2, ZBTB5, ZNF266, INTS6L, PCMT1, GTF2H5, NUP85, NDUFA3, SUDS3, BUB3, PTBP3, ZNF384, TRA2B, NEMP1, RPS3, QRICH1, FDX2, TIA1, SHISA4, MCM9, TDG, HAGH, XRCC3, LENG8, MON2,
IST1, DYNLRB1, ZNF518A, PRPF3, PPP6R3, CAD, CRIPT, KHNYN, USE1, RPL32P3, PSMA3-AS1, RPS3A, DDX27, TENT2, GPBP1L1, POLR2I, PPWD1, PPP1R3F, ATP13A1, PLXNB2, AKAP17A, CEP44, COXFA4, TAF13, SRCAP,
NKIRAS1, SF1, CCDC14, POLR2F, TMPO, TRA2A, SRSF4, RPL11, SCAF4, CEPT1, MSRB2, HAUS3, USP48, TENT4A, PROSER1, GCSH, TTL, MTF2, UBAP2L, INO80D, RPL27A, GGA2, SNTA1, NAA38, ZNF428,
DDX17, NPM1, MAML1, RPS7, PDCD6IP, TSR3, KDM2A, WDR75, OSER1-DT, PABPC1, RPS27A, DHX9, LRBA, NABP2, CAND1, SNN, ATP1A2, CCDC124, ZNF271P, TSR2, DOK5, SLTM, DDX55, ATAD5, RPS15A,
BMERB1, PDS5A, RPL17, HABP4, ACBD5, HNRNPK, GABARAPL2, KNTC1, THOC2, ZNF300, OAZ2, DCAF16, RBM12, TATDN3, PCDH9, PRKN, NDUFAF8, ORC2, NDUFA5, RCC2, RPL10A, RPLP0, TPRG1L, AP1G1, ARL2

Transcription factor: ZNF207 (zinc finger protein 207)
